Organism: Homo sapiens
Source: Harmonizome dataset DGIdb Drug Targets 2026
Set type: drug
Association: protein-drug associations by data aggregation and curation
Measurement: association by data aggregation

Genes (7):
- RRM2B (ribonucleotide reductase regulatory TP53 inducible subunit M2B)
- PTH (parathyroid hormone)
- RRM2 (ribonucleotide reductase regulatory subunit M2)
- RRM1 (ribonucleotide reductase catalytic subunit M1)
- TGFB1 (transforming growth factor beta 1)
- IL6 (interleukin 6)
- IL1B (interleukin 1 beta)

Gene list: GALLIUM NITRATE
Link: https://dgidb.org/results?searchType=drug&searchTerms=GALLIUM NITRATE
